Organism: Mus musculus
Source: Mouse Genome Informatics, Mammalian Phenotype annotations of single-gene genotypes

Genes whose perturbation gives this phenotype (8):
- Slc5a3 (solute carrier family 5 (inositol transporters), member 3): Slc5a3<tm1Gtb>/Slc5a3<tm1Gtb> PMID:12582158; Slc5a3<tm1Gtb>/Slc5a3<+> PMID:12582158
- Slc43a2 (solute carrier family 43, member 2): Slc43a2<Gt(258C1)Cmhd>/Slc43a2<Gt(258C1)Cmhd> PMID:25480797
- Pkd2 (polycystin 2, transient receptor potential cation channel): Pkd2<tm2Som>/Pkd2<tm2Som> PMID:16301212
- Sult1e1 (sulfotransferase family 1E, member 1): Sult1e1<tm1Song>/Sult1e1<tm1Song> PMID:15685171
- Emb (embigin): Emb<tm1Heij>/Emb<tm1Heij> PMID:38318368
- Hsd11b1 (hydroxysteroid 11-beta dehydrogenase 1): Hsd11b1<tm1Yko>/Hsd11b1<tm1Yko> PMID:12439781
- Pkd1 (polycystin 1, transient receptor potential channel interacting): Pkd1<tm1Ggg>/Pkd1<tm1Ggg> PMID:16301212
- Slc25a19 (solute carrier family 25 (mitochondrial thiamine pyrophosphate carrier), member 19): Slc25a19<tm1Mjl>/Slc25a19<tm1Mjl> PMID:17035501

Phenotype: abnormal amniotic fluid composition
any alteration in the expected chemical makeup of the watery liquid within the amnion that surrounds and cushions a growing fetus; normally, early in gestation, amniotic fluid is similar to maternal plasma, mainly water with electrolytes, and later in gestation, proteins, carbohydrates, lipids, phospholipids originating from the lungs, fetal cells, and urea are deposited in the fluid
Identifier: MP:0012172
Synonyms: abnormal acqua amnii composition; abnormal liquor amnii composition
Parent terms: is a abnormal fluid regulation
